Gene set: Acquired toe deformities
Species: Homo sapiens
Database: Enrichr library PheWeb 2019
Set type: genes mapped to variants associated with a trait
Resource: http://pheweb.sph.umich.edu/

Genes (41):
FUT9, NKX2-3, PLCH1, PCDH15, LMAN1, GOT1, CC2D1B, AL445989.1, RAB3B, IGF1, RPP14, WWTR1, FOXO3, ELL2, KCNMA1, NRP2, SQOR, PCDH7, HIVEP2, ABHD6, ZFYVE9, CCBE1, LYPD6, KTI12, TXNDC12,
CEP83, UFL1, SNX29, FAM81B, GABRG1, BTF3L4, PRDM16, KCNN2, TMEM242, FAM204A, TNFRSF13B, ORC1, PPP4R2, APOOL, DMXL1, NTRK2
